Cell type: Mesenchymal cells, Embryos
Species: Mus musculus
Database: singleCellBase
Subtypes: Anterior and medial LNP; Posterior and medial LNP; Chondroprogenitors; Cells adjacent to fusing Ect; Cells adjacent to surface Ect; Anterior and medial MxP; Palatal shelf; Schwann cell progenitors
Papers: The molecular anatomy of mammalian upper lip and primary palate fusion at single cell resolution | HOX13-dependent chromatin accessibility underlies the transition towards the digit development program
Tissue: Embryos

Markers, PMID 31118233 (7):
- Prrx2 (paired related homeobox 2)
- Msx1 (msh homeobox 1)
- Rnf128 (ring finger protein 128)
- Alx1 (ALX homeobox 1)
- Silc1 (sciatic injury induced lincRNA upregulator of SOX11)
- Calb2 (calbindin 2)
- Twist1 (twist basic helix-loop-helix transcription factor 1)

Markers, PMID 31118233 (7):
Alx1 Gsc Msx1 Osr1 Pitx2 Prrx2 Twist1

Markers, PMID 31118233 (7):
Sox9, Alx1, Flrt2, Prrx2, Msx1, Twist1, Col9a1

Markers, PMID 31118233 (7):
- Alx1 (ALX homeobox 1)
- Cxxc4 (CXXC finger 4)
- Msx1 (msh homeobox 1)
- Prrx2 (paired related homeobox 2)
- Rerg (RAS-like, estrogen-regulated, growth-inhibitor)
- Tgfb2 (transforming growth factor, beta 2)
- Twist1 (twist basic helix-loop-helix transcription factor 1)

Markers, PMID 31118233 (9):
Alx1 Emx2 Irx5 Twist1 Lef1 Irx3 Msx1 Prrx2 Hey2

Markers, PMID 31118233 (7):
- Alx1 (ALX homeobox 1)
- Cxcl14 (C-X-C motif chemokine ligand 14)
- Dlx5 (distal-less homeobox 5)
- Lhx8 (LIM homeobox protein 8)
- Msx1 (msh homeobox 1)
- Prrx2 (paired related homeobox 2)
- Twist1 (twist basic helix-loop-helix transcription factor 1)

Markers, PMID 31118233 (7):
- Alx1 (ALX homeobox 1)
- Asb4 (ankyrin repeat and SOCS box-containing 4)
- Lhx6 (LIM homeobox protein 6)
- Msx1 (msh homeobox 1)
- Prrx2 (paired related homeobox 2)
- Shox2 (SHOX homeobox 2)
- Twist1 (twist basic helix-loop-helix transcription factor 1)

Markers, PMID 31118233 (8):
Twist1, Fabp7, Msx1, Sox10, Alx1, Foxd3, Plp1, Prrx2

Markers, PMID 31118233 (7):
Alx1 Calb2 Msx1 Prrx2 Rnf128 Silc1 Twist1

Markers, PMID 31118233 (7):
Alx1, Gsc, Msx1, Osr1, Pitx2, Prrx2, Twist1

Markers, PMID 31118233 (7):
- Prrx2 (paired related homeobox 2)
- Flrt2 (fibronectin leucine rich transmembrane protein 2)
- Twist1 (twist basic helix-loop-helix transcription factor 1)
- Alx1 (ALX homeobox 1)
- Msx1 (msh homeobox 1)
- Col9a1 (collagen, type IX, alpha 1)
- Sox9 (SRY (sex determining region Y)-box 9)

Markers, PMID 31118233 (7):
Alx1 Cxxc4 Msx1 Prrx2 Rerg Tgfb2 Twist1

Markers, PMID 31118233 (9):
- Msx1 (msh homeobox 1)
- Irx5 (Iroquois homeobox 5)
- Irx3 (Iroquois related homeobox 3)
- Emx2 (empty spiracles homeobox 2)
- Twist1 (twist basic helix-loop-helix transcription factor 1)
- Hey2 (hairy/enhancer-of-split related with YRPW motif 2)
- Lef1 (lymphoid enhancer binding factor 1)
- Alx1 (ALX homeobox 1)
- Prrx2 (paired related homeobox 2)

Markers, PMID 31118233 (7):
- Alx1 (ALX homeobox 1)
- Cxcl14 (C-X-C motif chemokine ligand 14)
- Dlx5 (distal-less homeobox 5)
- Lhx8 (LIM homeobox protein 8)
- Msx1 (msh homeobox 1)
- Prrx2 (paired related homeobox 2)
- Twist1 (twist basic helix-loop-helix transcription factor 1)

Markers, PMID 31118233 (7):
- Alx1 (ALX homeobox 1)
- Asb4 (ankyrin repeat and SOCS box-containing 4)
- Lhx6 (LIM homeobox protein 6)
- Msx1 (msh homeobox 1)
- Prrx2 (paired related homeobox 2)
- Shox2 (SHOX homeobox 2)
- Twist1 (twist basic helix-loop-helix transcription factor 1)

Markers, PMID 31118233 (8):
Prrx2 Foxd3 Alx1 Fabp7 Msx1 Plp1 Sox10 Twist1

Markers, PMID 32427842 (1):
Tbx5
